Organism: Homo sapiens
Source: KEA3, prePPI library
Content: binding partners predicted by PrePPI

Interacting proteins (352):
ALK CD8B MUSK LYN SOCS3 MAP3K14 AR HCK ILK CDKL3 EFNA4 SMURF2 SAMD15 EP300 RIPK3 ZAP70 KDM6B MET BLK CDK6 ANKS4B NEK9 EFNA3 TSSK2 LIMK2
ANKS3 PRKCQ GRB14 EPHA5 ITGB3 OTOR TNK2 ROR2 FLT4 CBLC PKM CD8A SAMD1 SAMD12 SAMD9 FGFR3 PAK2 MAST1 TSSK6 KIT SRPK2 RYK FUT8 SH2B2 CDK5R2
NCK1 SHANK3 YWHAE DMPK IRS4 GAREM1 MAP2K7 PTEN EVPL AKT2 BMPR2 NTRK1 BAIAP2 DHH SRC PSMD4 INPPL1 YWHAB SOCS1 RIPK1 EPHA2 MAPK6 BRAF FLNA ZFYVE9
SNCA EPHB4 IL6ST SPEG MYLK PTPRT AMHR2 PRKCD CSNK2A3 PRKAR1B PRKAR2B AKT1 UBA1 HSP90AB1 FGF22 EPHB6 PRKAR2A ATXN1 TNNI3K PAK6 PPFIA2 AURKC CDK5R1 PDPK1 IGF1R
TESK1 SORBS1 PHKG1 SAMD10 CSK ABI1 MAP3K5 GRIN1 IRAK1 HIPK4 UBE2V1 PRKAA1 GRB2 SHANK2 FYN ROS1 EPHB2 KAZN GRK5 FGFR2 ARRB2 HIPK2 FGFR1 FLT1 EGFR
STAP2 CTNNB1 TEC TTBK1 RPS6KB2 PRKD1 INSRR PLS3 PRKCI MOS EPHA10 TRIM28 MAPK3 LIMK1 CAMK2D JAK3 TSSK1B CEACAM5 NCK2 MARK4 STK26 GUCY2D LATS1 BMX HSP90AA1
HHEX CCNB1 TSSK3 GRB7 DAPK2 STK24 ARAF SYK L3MBTL3 KDR RPS6KA1 GSK3B SAMD14 LATS2 LCK CDK1 PRKACA PTK2 GRB10 TP73 MATK ROCK1 DDHD2 ESR1 SFN
PKN1 PHKG2 LILRB1 SOCS2 MAP3K20 FES DDR1 CAMKV MST1R IL31RA ERBB2 ULK2 CAMK2A ULK1 FGFR4 PAK4 BRSK2 MAP3K10 IRS2 ROR1 GUCY2F HNRNPA2B1 FGR RPS6KA3 DGKD
SIK2 RPS6KA2 MAP3K4 NEK6 SMURF1 IRS1 PRKCG FLT3 PTK2B YES1 ERN2 RPS6KA4 NLK AURKA MAP4K1 DDR2 CSNK2A1 EPHA3 YWHAG EFNB3 CNKSR3 MPZL3 CCNF LAD1 SAMD3
DAPK3 AXL F7 EFNA5 UBD LCP2 ERBB4 HNF4A NTRK3 CNPPD1 CAMKK1 MAPK8IP2 MAP3K8 PRKACB EFNB1 MYO3B FGF3 NTRK2 CSNK1E MAP3K3 CHL1 PDGFRA GAREM2 CDK2 CNKSR2
NOTCH1 IKBKB CDK14 EPHA7 KSR1 PTPN11 CDK4 ABL2 ALPK2 FRK PIK3R1 STK35 JAK2 PRKCZ LTK SMAD3 GHR MERTK KALRN STAT3 SHC3 CCND1 OBSCN CACNA1A BCAR1
JAK1 CDC42BPG OXSR1 VRK3 PRKCA APP ANKS6 STYK1 F3 CD4 RET EFNA1 TEK GH1 TRIB3 PDGFRB MAPKAPK5 SBK1 GRK2 INSR LRRK1 YWHAQ SHC1 LRRK2 YWHAZ
BTK FN1 ITK EPHB1 TYK2 EPHB3 CBL FOXO1 ABL1 MAPK13 STAT5B ERN1 PTK6 ERBB3 PAK1 CCND3 TIE1 RPS6KB1 CCNP PRKCE L3MBTL4 EFNA2 BCR CD7 ADRB2
STK11 EPHA6 MAP3K2 ITGA4 MAP3K9 SAMD13 SAMD7 CDK5 BMPR1B MAP3K11 GSK3A PLK1 CNKSR1 CSF1R EPHA8 SAMD11 L3MBTL1 PTPRF ATM NEK8 STK25 EPHA4 MAP3K1 STAT5A STAT1
MARK2 SCML4

Kinase: EPHA1 (EPH receptor A1)
